# negative regulation of cholesterol transport

Organism: Homo sapiens
Source: Harmonizome dataset GO Biological Process Annotations 2025
Set type: biological process
Association: gene-biological process associations from curated gene annotations
Measurement: association by literature curation

Any process that stops, prevents, or reduces the frequency, rate or extent of the directed movement of cholesterol into, out of or within a cell, or between cells, by means of some agent such as a transporter or pore. (Gene Ontology, GO_0032375)

Genes (11):
APOC1, SHH, ABCA2, SREBF2, APOA2, NFKBIA, PLA2G10, APOE, APOC2, ADIPOQ, APOC3

Link: http://amigo.geneontology.org/amigo/term/GO:0032375
